# Lung_LopezRio06_25genes_25Shortest25Longest

Organism: Homo sapiens
Source: GeneSigDB
Tissue: Lung
Study organism: Human
Platform: affy_U133A
Source paper: PMID 16540645, SuppTable6a1

Supplemental Table 6a. Top 25 Probe Sets Differentially Expressed Between 25 Shortest and 25 Longest Survivors (n=50)

Genes (21):
FLNB, DDAH1, HP, RARRES1, TGFB1I1, CCND1, CDC42EP3, CADPS2, ACOT7, PSRC1, CFI, CDC25C, DLGAP4, ST6GAL1, CHI3L1, MRGBP, VSIG10, PLXNA3, LOX, JPT1, FAM117A
